GO term: 1-phosphatidylinositol-4-phosphate 5-kinase activity
Species: Homo sapiens
Database: Gene Ontology annotations
Description: Catalysis of the reaction: a 1-phosphatidyl-1D-myo-inositol 4-phosphate + ATP = a 1-phosphatidyl-1D-myo-inositol 4,5-bisphosphate + ADP + H+.
Identifier: GO:0016308
Synonyms: PIP5K
Parent terms: is a phosphatidylinositol kinase activity
Aspect: molecular function
Evidence codes: EXP inferred from experiment; IBA biological aspect of ancestor; IDA direct assay; IEA electronic annotation; ISS sequence or structural similarity; NAS non-traceable author statement; TAS traceable author statement

Genes annotated directly (9):
- PIKFYVE (phosphoinositide kinase, FYVE-type zinc finger containing): enables, TAS PMID:15046600; IEA
- PIP4K2A (phosphatidylinositol-5-phosphate 4-kinase type 2 alpha): enables, IDA PMID:26774281; NAS PMID:7639683; IEA
- PIP4K2B (phosphatidylinositol-5-phosphate 4-kinase type 2 beta): enables, IDA PMID:26774281; IDA PMID:9038203; IEA
- PIP4K2C (phosphatidylinositol-5-phosphate 4-kinase type 2 gamma): enables, IDA PMID:26774281; IEA
- PIP5K1A (phosphatidylinositol-4-phosphate 5-kinase type 1 alpha): enables, IDA PMID:15157668; TAS PMID:18305108; IDA PMID:21477596; IDA PMID:22942276; 5 more
- PIP5K1B (phosphatidylinositol-4-phosphate 5-kinase type 1 beta): enables, NAS PMID:8955136; TAS; IEA; ISS; 1 more
- PIP5K1C (phosphatidylinositol-4-phosphate 5-kinase type 1 gamma): enables, EXP PMID:12422219; EXP PMID:22942276; TAS; IEA; 1 more
- PIP5KL1 (phosphatidylinositol-4-phosphate 5-kinase like 1): enables, IBA; IEA
- PIPSL (PIP5K1A and PSMD4 like (pseudogene)): enables, IBA
